Organism: Homo sapiens
Source: miEAA, GO Annotations indirect mature

microRNAs (121):
hsa-miR-373-3p, hsa-miR-10a-5p, hsa-miR-101-3p, hsa-miR-3689b-5p, hsa-miR-335-5p, hsa-miR-422a, hsa-miR-363-3p, hsa-miR-130b-5p, hsa-miR-548ar-3p, hsa-miR-155-5p, hsa-miR-126-3p, hsa-miR-186-3p, hsa-miR-7-5p, hsa-miR-544a, hsa-miR-6790-3p, hsa-miR-6744-3p, hsa-miR-764, hsa-let-7i-5p, hsa-miR-4753-3p, hsa-miR-92a-3p, hsa-miR-6878-3p, hsa-miR-127-3p, hsa-miR-10b-5p, hsa-miR-511-3p, hsa-miR-544b,
hsa-miR-6765-3p, hsa-miR-8077, hsa-miR-25-5p, hsa-miR-6830-5p, hsa-miR-2117, hsa-miR-663a, hsa-miR-375-3p, hsa-miR-3622a-3p, hsa-miR-3689a-5p, hsa-miR-372-5p, hsa-miR-1224-3p, hsa-miR-616-5p, hsa-miR-658, hsa-miR-6821-3p, hsa-miR-371a-5p, hsa-miR-410-3p, hsa-miR-142-3p, hsa-miR-4454, hsa-miR-329-3p, hsa-miR-3689f, hsa-miR-520h, hsa-miR-490-5p, hsa-miR-1-3p, hsa-miR-29b-3p, hsa-miR-4277,
hsa-miR-125b-5p, hsa-miR-21-5p, hsa-miR-139-5p, hsa-miR-5580-3p, hsa-miR-6813-3p, hsa-miR-1207-3p, hsa-miR-4690-3p, hsa-miR-4757-5p, hsa-miR-548g-3p, hsa-miR-32-5p, hsa-miR-4424, hsa-miR-34a-5p, hsa-miR-655-5p, hsa-miR-26a-5p, hsa-miR-203a-3p, hsa-miR-5011-5p, hsa-miR-500a-3p, hsa-miR-7162-3p, hsa-miR-548a-3p, hsa-miR-8485, hsa-miR-373-5p, hsa-miR-199a-5p, hsa-miR-150-5p, hsa-miR-26b-5p, hsa-miR-367-3p,
hsa-miR-378a-5p, hsa-miR-22-3p, hsa-miR-92b-3p, hsa-miR-3934-5p, hsa-miR-518a-5p, hsa-miR-30a-5p, hsa-miR-6787-3p, hsa-miR-4789-3p, hsa-miR-27a-3p, hsa-miR-3163, hsa-miR-17-5p, hsa-miR-3689e, hsa-miR-362-3p, hsa-miR-5685, hsa-miR-548e-3p, hsa-miR-19a-3p, hsa-miR-4768-3p, hsa-miR-196b-5p, hsa-miR-125a-5p, hsa-miR-3941, hsa-miR-520g-3p, hsa-miR-5582-3p, hsa-miR-603, hsa-miR-125a-3p, hsa-miR-6807-5p,
hsa-miR-4682, hsa-miR-218-1-3p, hsa-miR-6778-3p, hsa-miR-4786-5p, hsa-miR-4789-5p, hsa-miR-3622b-3p, hsa-miR-582-5p, hsa-miR-190a-3p, hsa-miR-182-5p, hsa-miR-1277-5p, hsa-miR-548f-3p, hsa-miR-548az-3p, hsa-miR-212-5p, hsa-miR-371b-5p, hsa-miR-124-3p, hsa-miR-25-3p, hsa-miR-4433a-3p, hsa-miR-3124-3p, hsa-miR-6809-3p, hsa-miR-4679, hsa-miR-148b-3p

microRNA set: phosphatidylinositol 3-kinase activity (GO:0035004)
